Organism: Homo sapiens
Source: Probes & Drugs

Targets (26):
- ABCB11 (ATP binding cassette subfamily B member 11): biochemical pActivity 4.6; cellular pActivity 4.36
- ACHE (acetylcholinesterase (Yt blood group)): biochemical pActivity 4.3
- ADORA3 (adenosine A3 receptor): biochemical pActivity 5.44
- BCHE (butyrylcholinesterase): biochemical pActivity 5.91
- CCKAR (cholecystokinin A receptor): biochemical pActivity 4.0
- CCKBR (cholecystokinin B receptor): biochemical pActivity 4.0
- GABRA1 (gamma-aminobutyric acid type A receptor subunit alpha1): positive allosteric modulator; biochemical pActivity 6.54; drug target
- GABRA2 (gamma-aminobutyric acid type A receptor subunit alpha2): positive allosteric modulator; biochemical pActivity 6.54; drug target
- GABRA3 (gamma-aminobutyric acid type A receptor subunit alpha3): positive allosteric modulator; biochemical pActivity 6.54; drug target
- GABRA4 (gamma-aminobutyric acid type A receptor subunit alpha4): positive allosteric modulator; biochemical pActivity 6.54; drug target
- GABRA5 (gamma-aminobutyric acid type A receptor subunit alpha5): positive allosteric modulator; biochemical pActivity 6.54; drug target
- GABRA6 (gamma-aminobutyric acid type A receptor subunit alpha6): positive allosteric modulator; biochemical pActivity 6.54; drug target
- GABRB1 (gamma-aminobutyric acid type A receptor subunit beta1): positive allosteric modulator; biochemical pActivity 6.54; drug target
- GABRB2 (gamma-aminobutyric acid type A receptor subunit beta2): positive allosteric modulator; biochemical pActivity 6.54; drug target
- GABRB3 (gamma-aminobutyric acid type A receptor subunit beta3): positive allosteric modulator; biochemical pActivity 6.54; drug target
- GABRD (gamma-aminobutyric acid type A receptor subunit delta): positive allosteric modulator; biochemical pActivity 6.54; drug target
- GABRE (gamma-aminobutyric acid type A receptor subunit epsilon): positive allosteric modulator; biochemical pActivity 6.54; drug target
- GABRG1 (gamma-aminobutyric acid type A receptor subunit gamma1): positive allosteric modulator; biochemical pActivity 6.54; drug target
- GABRG2 (gamma-aminobutyric acid type A receptor subunit gamma2): positive allosteric modulator; biochemical pActivity 6.54; drug target
- GABRG3 (gamma-aminobutyric acid type A receptor subunit gamma3): positive allosteric modulator; biochemical pActivity 6.54; drug target
- GABRP (gamma-aminobutyric acid type A receptor subunit pi): positive allosteric modulator; biochemical pActivity 6.54; drug target
- GABRQ (gamma-aminobutyric acid type A receptor subunit theta): positive allosteric modulator; biochemical pActivity 6.54; drug target
- HRH1 (histamine receptor H1): biochemical pActivity 5.09; cellular pActivity 6.22
- OPRK1 (opioid receptor kappa 1): biochemical pActivity 5.43
- TRHR (thyrotropin releasing hormone receptor): antagonist; biochemical pActivity 4.76
- TSPO (translocator protein): modulator; biochemical pActivity 6.36

Compound: CHLORDIAZEPOXIDE
